# ATHB13 (AT1G69780) (part 5 of 5)

Organism: Arabidopsis thaliana
Source: AGRIS AtRegNet

DAP-seq targets, PMID 27203113, continued:
EXPA25, ATP3, PHT1;2, AT3G58770, CAD9, FBS3, AT2G15850, AT5G37610, EXT3, PBF1, AT2G33320, AT5G32875, SEC3B, KAI2, AT4G32160, AT5G45500, AT2G41830, AT5G63990, AT5G38240, RHD3, TBL2, APK2B, AT5G06570, AT1G80180, AT5G27870,
HCD1, AT1G48745, AT1G12530, AT1G05291, AT1G24735, AT5G53020, AT3G02010, AT4G33660, AT1G66190, MIR417, AT3G56600, CNGC14, AT5G15300, AT4G34770, AT5G57340, AT1G47885, CYCJ18, ELP, TLP10, AL7, AT1G55615, AT4G07803, AT1G30455, AT5G27606, AT2G47880,
AT1G66320, NAC066, RR16, AT5G32433, AT3G54200, WRKY39, MC6, AT2G37030, AT2G30620, AT2G45810, AT1G21260, AT4G19110, AT3G49950, PGA4, AT2G44925, AT5G50170, TCP14, AT1G80520, AT2G14590, AT1G62950, AT5G09460, AT2G06973, AT3G05170, AT3G05050, AT3G32975,
AT4G34555, SUS5, PAP20, CYP711A1, AT1G47405, AT2G06845, AT1G64618, AT2G11405, AT2G42955, PRK1, GH3.1, AT2G31080, AT2G44780, AT5G08075, PRP40C, AT5G35344, LSM6A, AIG1, MYB89, AT2G28085, MEE11, AT2G10980, AT2G06750, AT5G54340, AT2G40230,
NRAMP6, AT3G13594, AT4G24790, GATA6, AT4G36640, AT2G32020, BUBR1, ZFP3, AT4G08170, AT1G34046, PGSIP3, PRF5, AT2G16905, OSB3, AT4G20320, AT2G19385, AT5G01790, WNK6, AT5G02580, AT5G28773, SCRL9, E2F3, AT1G47480, AT1G33100, NHL1,
AT2G22426, LINC1, AT5G56865, AT1G79130, AT5G29031, AT2G23118, AT3G13277, AT3G42255, AIRP2, AT2G16385, AT5G51880, CIP111, AT4G26390, AT4G08262, AT2G22880, AT3G43320, SVR1, AT1G17330, IRX9-L, AT4G15242, AT1G72490, AT3G43990, AT2G48030, AT4G22214, ELIP1,
MAPKKK21, LAC5, AT1G17200, AT3G58590, CYTOSLEEPER, AT1G22550, AT2G39520, PHL1, AT1G52120, AT5G19740, AT5G35805, PTR1, AT4G21216, ALDH12A1, AT4G08850, AT4G19730, AT1G21020, AT1G48230, AT1G55030, AT5G49850, AT5G45880, AT5G15710, KNAT3, MLO11, SEC8,
PIP1B, AT3G56220, AT4G01410, AT3G62220, AT1G79540, AT4G22980, PIL6, LCR23, AT1G25520, AT2G07180, ASP4, AT5G49860, AT1G08180, AT1G31300, AT3G50764, AT3G57450, AT5G07020, AT1G73200, AT4G03870, AT1G42310, AT4G15040, AT4G16748, PHT4;5, AT5G28720, IAMT1,
SCPL11, GER3, AT5G03220, AT5G56900, PHR1, NRPB4, AT4G02030, AT4G09420, AT5G07970, ACS8, ESP, AT1G69300, AT5G28960, FAB1, AT3G29773, AT1G62981, AT5G46220, HDG2, AT1G59800, AGL42, SSL2, AT5G28050, AT5G40000, AT1G34740, AT1G60913,
AT3G59850, AT3G31320, AT1G51850, AT1G53400, CLE27, IMPA-5, AGP10, CID13, AT5G28570, AT5G53050, AT5G51380, AT1G78260, AT2G23230, GRP2, NACA2, AT1G61170, CYP71B36, AT4G06616, HMA2, TCP5, AT1G30580, RGF2, ATOZI1, AT3G16895, AT1G73620,
AT2G28980, AT5G63170, FOP1, AT5G29602, AT3G43715, AT4G35150, AT4G14980, AT3G42920, MSR1, AT1G62190, AT5G09940, AT4G03811, CMT1, AT4G05090, AT5G24890, TLP1, AT2G04090, AT2G39782, AT4G30750, CDF3, AT4G23520, AT1G13650, UGT78D2, bZIP3, AT3G26440,
AT5G50361, TBL22, AT2G24748, UNE2, AT1G53420, AT1G79150, AT3G28840, AT3G25719, AT5G30520, AT5G28660, AT1G50760, AT5G11490, FAD6, AT1G59885, WRKY54, PUM10, AT2G44390, AT4G26060, AT5G06770, YUC4, AT3G54760, AT3G52920, CNGC1, AT5G37360, ZAC,
SFH3, AT3G24190, AT3G59260, AT5G63065, NPC2, UKL5, HAC5, AT5G34829, AT1G19620, XTH21, AT5G41870, ESK1, NHL25, AT5G52280, AT1G72880, AT1G53600, AT3G42233, GPAT9, AT3G15650, HSFB3, CNGC15, AT2G47200, AT1G62050, AT3G52050, AT4G24380,
AT5G26622, AT1G57777, SCAMP3, MIR395d, AT3G43402, AT5G11600, SAUR9, GLN1.3, AT3G54060, AT2G34355, CYP705A33, AT4G04693, AT1G05170, AT3G57958, TADA, AT2G18630, AT5G40630, AT2G01990, AT4G05170, EXPA10, SADHU8-1, AT2G28120, AT4G03950, UMAMIT28, GTB1,
AT4G07495, AT1G20550, UGT72E3, PSK6, AT5G06630, UMAMIT44, AT5G58900, J8, AT1G43897, AT1G73380, FMA, Cand7, UMAMIT20, ZCF37, OPT2, TOM1, AT5G60370, LCR12, AT2G04480, AT4G28360, PUM15, AT1G62650, AAP8, AT3G02220, RALFL21,
AT1G61830, AT1G21525, AT5G20060, LCR37, AT5G48500, UGT74B1, AT1G27110, LOX4, OZF1, AT1G70505, AVA-P4, ALDH6B2, EXPA6, AT4G06750, AT3G02740, AT5G45960, AT5G33175, AT5G28065, AT4G36791, AT2G42910, AT4G05280, AT5G66710, EML1, AT3G23180, AT2G02830,
AT2G31040, AT1G07520, AT1G69526, AT3G26800, FAF3, AT4G18670, AT1G08050, ARC5, UCH3, AT2G47340, AT1G06148, AT3G50400, GLR2.3, AT5G41050, AT1G72480, AT5G23380, SK8, ECS1, AT1G68600, AT2G06040, MSRA5, AREB3, AT3G28690, AT1G27090, AL4,
NUC, AT3G01324, AT5G35915, AT1G15630, AT5G35580, AT2G33490, AT5G06430, AT1G32740, AT5G40640, TPS8, MUG1, AT4G33890, AT5G34832, BCCP2, AT5G29020, HCF153, CBL2, AT1G17960, AT4G04313, AT2G21655, AT1G55205, ABH1, SHP2, AT4G22050, AT1G31690,
AT3G23650, TT2, AT1G35830, FOLB2, AT4G04276, AT5G07225, AT1G66345, RCD1, AT5G06520, AT1G43667, AT4G26660, AT3G10510, AT5G27400, AT1G26771, AT5G38192, AT5G61890, AT3G32899, MAKR3, NIP1, AT4G16360, AT1G57980, AT2G18162, FUC95A, AT1G06050, ENODL8,
AT2G17320, AT3G52360, XTH26, BETA-TIP, SUS4, AT3G56891, AT3G51670, AT1G70782, AT1G75880, AT5G23640, NINJA, UBQ4, GTR1, AT3G43660, AT2G18520, CYP71B35, AT3G45690, AT1G05950, GSR 1, ACT12, AT4G03000, AT5G33285, ARO3, LAC1, MYB55,
AT3G17050, TCP24, GDU7, AT1G78810, AT5G18990, AT5G22810, AT1G09935, GPAT4, AT4G23050, AT1G64540, AT2G07120, AT1G66690, AGL62, AT1G19025, AT5G11850, AT3G10760, AT4G06639, AT1G73480, EXL5, AT3G30721, AT3G29150, AT3G19595, AT4G06488, AT3G01516, AT2G23060,
AT1G45230, AT1G67875, ERF3, AT5G22590, MEE59, AT4G15140, BEE2, AT5G43670, AT5G27480, AT2G45700, AT5G09670, AT5G15570, AT1G35516, AT1G44286, CHX27, AT4G13495, AT5G19270, GSTU11, PIRL5, AT5G62330, CYP702A7P, AT5G48490, PCK2, GALS3, MYB109,
FUT12, AT4G08640, MIR164c, AT4G31630, cpHsc70-2, AT1G48490, AT2G11852, AT2G45750, AT1G30030, ARAD1, AT3G43740, PG2, WRKY27, AT1G31175, AT1G05930, AT2G11462, AT5G02230, DOG1, DXPS1, AT5G36296, AT5G26620, AT3G22104, WAVH1, UCP2, AT5G20770,
AT1G48750, PHE1, AT3G06760, FRS10, AT3G18773, AT1G02630, NRT1.6, AT5G56365, GlcNAc1pUT2, AT3G46310, GATA29, AT1G48690, MLH1, RD21A, AT5G55770, AT5G49120, AT5G38010, ALDH2B4, MES11, AT1G48720, WRKY66, CSLA10, AT1G29060, AT5G49000, AT2G06380,
AT3G55940, AT1G21670, AT5G40830, AT5G35340, AT4G05632, CIPK16, GSTU19, AT1G52610, VHA-A2, TO2, AT5G54010, AT5G49140, RH39, XYL4, AT1G55830, NAC101, AT1G69710, EXT4, GDU6, AT3G49830, PUM8, LCR31, AT3G54450, AT1G32045, RTM1,
AT5G23930, AT5G48700, AT2G27130, AT1G02960, AT3G30280, AT3G16650, RAV1, LTP4, AT5G67290, AT5G35610, AT1G61930, AT4G33040, IQD23, Cand2, AT1G24130, FUS3, AT2G23900, LYC, AT1G34220, AT1G14040, SRF5, AT3G42220, AT5G12940, PHB6, emb2076,
JAL34, AT1G10095, AT3G26605, AT2G30700, APRR6, AT4G14470, ALS3, AT5G55620, AT2G46640, ChiC, AT5G61412, YY1, AT3G11950, MRH1, AT1G53290, AT1G33360, WRKY53, SRS2, AT3G51130, PUB23, Cand1, AT1G36070, AT3G46500, AT2G07470, ATVPS33,
AT5G04090, AT1G69130, TAT7, AT5G43180, AT5G43560, KCS19, CYP710A2, AT5G57290, GAMT2, AT2G45126, AT1G33415, NF-YC6, AT1G23130, PRXCB, AT3G25805, AT2G17590, AT5G14680, AT1G31319, AT1G24160, AT2G07460, AT1G09710, AT3G09505, AT4G08134, WRKY64, AT1G43886,
AT5G35601, AT1G31130, PIP2E, TIM44-2, AT4G18570, AT3G43090, AT1G59740, CYP84A4, AT1G75394, AT1G16858, MYB58, AT3G61118, AT5G42410, AT4G10655, TPX2, AT2G14940, RHS6, FBA8, UVI4-LIKE, ARI9, AT1G68650, CBL5, AT1G66900, WOL, AT5G47550,
AT3G01490, AT1G11070, AT4G10270, SBP3, AT1G74640, AT1G60835, AT1G74440, AT1G69523, AT2G38240, ZF1, PSD2, AT2G34370, AT2G18210, COL9, ACR7, AT3G42860, AT1G44050, DEAR3, AT2G12325, GC4, AT4G37810, AT5G47970, ACS5, AT4G03450, WRKY65,
GA3OX2, RALFL34, AT3G18170, ADR1, AT3G49310, AT5G10990, AT3G32140, HK2, AT3G53360, AT4G08028, AT4G08267, AT5G33402, AGD1, AT1G75300, PAB1, TLP11, IPT5, AT1G43150, OFP5, AT4G21640, PBS1, WUS, TPPH, AT3G17225, AT5G26010,
AT3G19520, QRT2, AT5G56960, AT3G44640, AT1G35840, ARR9, NUDT8, LBD38, AT5G46730, GATA12, AT5G35575, EBS, AT3G55550, AT1G74120, AT1G04445, AT3G28160, PHYC, AT1G15670, AT2G36550, AT3G16590, AT1G19860, AT3G49270, AT1G49460, AT3G45620, AT4G16060,
AT4G08263, AT1G27020, scpl38, APC2, AT4G30670, XTH7, AT4G32330, PUB4, AT3G48515, PME5, CYP81D6, AT3G42806, EXP3, ATRER1C1, CYP735A2, AT2G04260, AT3G44212, PYL2, ABS2, NAC019, AT1G77340, AT2G13630, AT3G04840, AT1G10585, MCM9,
AT1G61180, RTFL20, AT1G69460, ABCI14, AT2G41710, MPK18, AT1G13370, FLA2, AT3G52630, AT2G36895, AT1G30640, AT1G27671, CRK20, APT3, scpl22, AT2G24810, BPS1, AT4G22212, HXK2, AT2G03490, GASA4, AT2G10340, WAT1, PHB3, AT3G24180,
AT3G43430, PAD4, AT5G38900, AT1G76510, AT1G67455, AT4G34760, VIM3, AT5G26280, OFP18, AT3G53490, GLP4, AT1G73610, SIP1, AT3G53820, AT4G19800, ANNAT4, GDU3, GALS2, AT5G04267, AT3G50150, CYCH;1, AT2G14010, CRR7, LCR4, SOS4,
AT1G22190, AT3G62336, AT5G40320, AT1G43030, PUP11, AT5G50350, AT2G40240, AT5G01750, AT1G32690, TH1, TPR9, LHCB2.1, AT3G31422, AT3G57250, SBT3.5, AT1G33607, AT5G61220, MAPKKK16, AT2G19420, AT2G28010, ETO1, AT5G63135, AT2G47550, AT1G76280, AT1G71980,
AT3G17200, AT1G22200, AT4G27360, AT3G30214, MLP423, TTA1, AT3G29220, AT3G27410, AT3G42600, AT2G36571, AT5G55550, AT1G47640, HLS1, AT2G27630, AT1G66610, AT3G27250, PRR1, RK3, LCR27, sks16, AT5G52610, AT1G58410, AT5G05282, RL4, MYB100,
MBD13, WNK3, AT4G16550, AT5G01710, AP4.3A, AT3G01950, AT1G77520, AT5G23820, ALDH2B7, AT4G15060, AT1G33480, AT4G25830, AT2G11130, AT1G36925, AT2G02630, VLN5, AT1G70030, AT2G18890, scpl28, ERF7, AT1G75000, AT5G64650, AT5G05830, AT3G22560, AT5G55580,
AT5G04520, BGLU44, NUDX1, AT3G04181, AT5G28200, AHP5, AT5G28671, AT2G16290, AT3G61420, AT1G53265, AT5G28287, AT5G42825, AT1G36980, AT5G58660, AT2G10450, AT1G02070, AT1G73810, AT5G17340, AT4G21650, NAS2, RR13, AT1G72580, AT5G25360, AT1G04360, UNE7,
RST1, AT4G04130, ASL9, AT5G63230, PKp3, AT3G15605, AT3G52765, CID9, YUC3, AT4G09316, AT4G11310, AT4G01140, AT3G32036, SERPIN1, AT2G47670, AT5G64250, AGO6, AT3G24820, AT4G00124, SAH7, RBOHB, SPT16, AT1G75510, AT4G24300, AT5G57000,
HK1, AT5G05600, AT1G46048, AGP24, AT5G24180, AT1G68735, AT1G26950, AT5G60710, AT1G73660, AT5G67430, AT5G15240, ZFP4, AT1G69550, CSLB04, AT5G01800, AT3G28990, AT1G58400, AT1G78860, AT5G43150, TI2, PBE1, AT4G00390, AT3G25660, AT5G03880, AT5G17730,
AT3G07510, AT2G23540, AT5G49215, AT5G51950, AT2G15555, AT1G73170, ARF6, AT2G20050, AT5G38750, SDG2, BIP3, SP1L1, AT1G73340, AT5G26330, AT2G41060, PIN4, AGL57, AT2G46140, AT2G35585, RLP30, LEA18, AT2G24170, AT3G60680, CPL3, AT2G04790,
AT2G05350, GATA20, AT1G27210, AT2G04510, AT1G67300, TBP1, AT5G46900, TPR2, AT5G51560, AGAL2, AT4G19430, G18F, AT2G16460, UBC31, PDF1.2, COB, AT1G61840, AT3G48760, AT4G39810, AT5G66960, AT3G47530, AT4G10613, ALMT12, CYP707A2, AT5G59110,
AT2G16190, AT1G53010, AT5G44840, AT3G22250, AT5G37880, LCR28, AT4G06494, UXS3, UGT72E2, RBL, AT3G22970, ROPGEF13, AT3G28770, AT3G51400, HAT2, AT5G42220, AT5G44820, ARF4, ABCB20, PDF1.2c, AT4G31680, MYB9, AT1G36680, AT3G54800, AT3G15900,
AT5G51730, AT3G16780, AT4G08135, AT3G05835, BSK11, AT3G03000, NADK2, AT4G19220, AT3G53365, ERCC1, GRF5, PUX4, AT1G03340, UCN, SULTR1;3, GLTP2, AT4G06571, AZG1, AT4G37235, AT1G32030, CYP706A5, AT4G13505, ENODL18, HAM3, AUF1,
AT1G35900, AGAL1, AT1G12390, AT2G24550, AT5G39245, AT2G05752, AT5G24570, AT1G04684, AGO10, AT2G07630, AT1G60130, ASN3, AT1G02320, MIR869, PRF1, sks5, CWLP, AT1G54400, SHN3, AT5G05400, AT4G04145, AT2G48090, AT1G21990, scpl23, AT2G09956,
AT3G45110, AT4G11211, AT2G25770, AT2G10720, SHM1, AT1G04780, MYB62, AT5G37017, AT2G20298, AT2G27200, AT1G78880, AT4G33960, AT2G42425, EMB2816, AT2G11870, AT4G19370, AT2G25687, AT3G05180, GPRI1, AT3G47342, ACBP4, AT2G16592, AT4G24060, AT4G39020, DREB2B,
IDH1, AT2G17055, AT1G72760, AT5G62610, HSBP, AT5G38270, UGE1, AO1, AT3G28800, AT5G11010, ADPG1, AT5G57060, CRK34, AT5G49665, AT1G12500, GRP4, AT2G10020, AT4G13200, AT1G14210, AT2G24625, AT3G21340, AT2G34730, SUV2, FRS9, NPG1,
SOB5, AT3G58340, PCN, AT3G22050, AT1G49730, AT1G04330, GLIP5, AT5G63180, AT4G17140, ACA.l, MPK5, AGL44, UGT75B1, AT5G17780, AT4G37175, AT5G28950, RS40, AT1G51290, MYB45, AT4G32900, AT5G59190, MIR2111b, AT3G46170, ATHM3, AT2G28200,
AT1G27120, PRB1, AT5G22580, AT3G42720, AT2G26267, TPS10, AT2G04580, GIP1, AT5G57181, SCI1, AT2G25910, AT3G29820, AT1G68410, DFL1, AT2G28990, AT3G01690, AT1G28240, AT1G26190, AT5G29029, AT1G51130, PSI-P, RKD2, AT3G14517, AT1G62978, AT3G22810,
IP5PII, AT4G01260, THO1, AT4G10430, KP1, AT5G47180, AT1G72720, AT1G12510, AT2G40316, AT1G43980, AT4G02340, AT3G58570, AT2G16110, AT2G47560, AT3G44230, MIR166b, GSTF4, AT2G18969, XTH16, PIP2;8, CYP76C4, ABCC10, AT2G36330, AT5G03995, AT4G16640,
AT3G45910, AT1G23910, AT1G60330, NAC097, AT5G35526, AT5G62970, AT4G08093, AT4G18870, AT5G45720, ASL1, MYB21, IDL2, SAP5, NAC077, EMB2729, AT4G16024, AT1G15757, C/VIF1, AT2G18370, AT1G20360, GALK, AT3G28321, AT1G77790, AT1G05136, AT1G15560,
ADC2, AT3G43726, AT1G19110, AT1G69485, AT5G62890, AT1G43665, NHL12, AT3G23145, AT1G77992, CYP71B12, AGO1, AT2G10500, AT4G31450, AT5G52940, CLE12, AT1G06170, AT5G27950, AT1G06790, AT1G33110, PCR11, AT1G31050, SD2-5, AT4G10880, MIR157d, AT3G16280,
ZFHD1, CYCB2;1, AT1G54730, bHLH093, AT1G65280, AT5G50115, AT5G35930, IDD11, CPK14, CCR2, CRF7, AT3G15330, NHX2, AT1G32190, AT2G06580, DRD1, RBP47A, AT5G33390, AT2G31240, AT2G42310, CHX12, AT2G34810, GRP3S, SDH2-2, AT1G15015,
SPS2, AT1G32970, AT5G26090, AT2G37130, AT3G20640, PDLP7, AT1G22230, AT1G36675, AT2G21727, AT5G38540, CYP71A18, AT3G62650, AT2G32160, AT2G38180, AT2G40480, AT3G29180, ESL1, OTP82, CAT3, AT5G57070, GLC, AT2G34890, MIR393b, AT1G47540, CYP705A3,
EBF2, AT2G07880, PAF2, AT2G44798, TCP16, AT4G22820, AT2G38160, AT2G20280, AT4G07917, AT5G28010, AT5G14230, AT4G23090, AT5G23180, AT2G38990, CIB22, PAP3, AT2G14980, ESP1, 4CL1, GC5, RCAR3, AT3G28640, AT3G47280, AT2G03955, RTFL5,
AT5G59050, AT3G12835, AT1G76070, AT1G12630, AT3G32925, AT2G22335, AT2G38410, AT4G08510, AT2G17723, AT3G01175, AT3G50651, AT1G33760, AT3G08490, AT5G54215, AT3G10260, AT1G20480, PFK1, SERK5, AT1G02681, AT3G13900, AT5G64640, AT4G08874, AT3G47410, AT4G08033, ELP6,
RGA1, AGL82, AT1G70220, AT4G23030, TRM82, EIL2, AT1G47470, PRR5, AT1G29210, CYP702A5, AT5G54220, PIN3, CYP91A2, AT4G06674, AT2G02550, AT2G25964, AT4G34790, AT3G04350, CYP81K2, UMAMIT21, SK19, ALPHA DOX2, AT5G02890, SAR1, WRKY55,
AT3G50030, AT1G45545, AT1G75970, RGP2, LACS6, AT5G50012, VSP2, AT2G41445, AT3G31990, MIR159c, CRP4, NGA2, AT5G37330, ROC2, AT3G20650, CSLA11, AT3G14870, AT3G61170, UEV1D-4, TIFY7, AT1G71950, AT3G24120, LPLAT2, RGE1, AT5G27850,
AT3G32164, AT1G67430, scpl21, AT3G45243, AT1G24010, AT1G72230, ARF17, AT1G14048, APG9, AT5G20885, AT5G04440, AT5G55070, AT4G06658, AT1G35570, LSH3, AT1G71870, CYP76C2, AT4G32920, LEC2, AT5G62360, TOP1ALPHA, AT2G18680, TT5, AT1G01250, AT2G18200,
DEG3, AT4G24760, FAF1, AT4G33830, NAI2, AT3G20920, AT1G48820, AT5G06740, EXO70D2, SHY2, AT3G30849, AT1G29160, AT2G44175, AT1G54217, AT3G62140, MEA, AtPOT1b, PRT1, AT4G08107, RHON1, AT5G49900, GSK1, AT1G32260, AT5G47490, AT3G15110,
AT2G27180, AT1G17410, AGL12, APY2, AT2G11830, WRR4, FIM5, AT3G05220, AT5G65100, GATL5, AT1G77500, AT1G43930, AT5G01910, AT5G66860, AT1G07135, AT3G47630, AT4G37240, AT2G13180, AT5G22960, AT1G62020, AT4G32100, AT3G28170, AT3G13990, AT1G11090, WAKL5,
AT3G05830, RBL4, AT5G03830, AT3G30183, AT3G23090, PUP3, AT2G07640, AT1G16600, ARV1, AT3G45790, AT4G02320, AT1G58310, PLR1, AT4G06638, NTM1, AT1G35920, hemb2, AT1G48195, AT3G61700, AT5G55370, AT4G13615, AT5G24510, AT1G44045, AT4G15740, AT3G43670,
NHX1, XCT, AT1G02650, AT4G14380, TBP2, AT5G48550, AT3G29431, AT3G62940, PEX10, AT1G71865, AT5G42610, AT4G06619, AT1G61353, GGR, TFL2, HD2C, AT5G23520, AT1G31040, GATA9, AT4G15053, MAG2, AT3G22730, AT4G04635, AT5G42690, AT5G33250,
AT1G70209, AT3G46990, MIR867, AT1G67860, YAK1, AUR2, AT1G01800, CHR4, AT3G45850, AT5G40300, AT5G18085, ABCI10, ARF14, AT3G23550, AT3G26490, UMAMIT3, AT5G28560, AT1G36210, AT3G51710, AT5G19350, AT3G50690, AT2G33550, AT1G49280, AT1G55604, AT5G57500,
AT1G30830, CYP94B2, AT5G37010, AT3G43575, HB28, AT2G16955, AT3G29781, AT5G67020, AT5G61140, AT4G06570, AT1G45832, AT1G71360, OPT1, AT5G42290, AT1G22600, MYB114, CID12, AT5G28980, AT1G15090, OPT4, RRA3, AT1G25320, AT4G39795, AT1G02470, SCL14,
HSI2, THO7, CYP710A4, HR4, AT3G28940, STY2, AT5G02530, AT1G22767, CYP710A3, CNGC12, AT1G21930, AT3G24210, AT5G38600, AT3G18560, AT1G76700, LCR73, ARF11, AT4G02170, AGL64, AT3G57630, PGPS2, AT3G61980, PID, AT4G03823, SBH2,
CYP89A7, AT2G29670, AT1G23205, AVA-P1, AT1G52990, MYB25, AT1G54640, XTH24, AT5G55660, AT3G28110, AT1G73885, GSTU8, AT2G23840, AT3G19800, PIN5, GASA6, AT1G34050, PP2-B6, MC3, MUS81, AT1G50440, AT4G04985, PLT1, FRA1, GXMT1,
AT5G46910, MIR166e, AT5G24165, IDD16, MTHFR2, ENODL16, AT1G23037, AT1G27670, AT1G43666, PHS1, AT4G10650, PFA-DSP2, HEMA1, AT3G20260, AT4G02740, AT3G49520, AT5G16120, AT3G55390, AT4G20860, OFP12, AT1G61660, AT5G41440, VIP5, AT4G28450, RS31,
AT5G05250, AT1G54420, TBL42, AT4G03038, AT1G58602, SCAR4, LOX2, AT2G45730, AT4G19860, AT3G51150, AT1G22040, SRF8, AT5G26673, OPT7, AT3G62270, AT1G22670, AT2G27310, AT1G26270, AT3G22340, AT3G45990, AT1G78150, AT4G04260, AT5G40981, AT5G46610, CRK1,
AT5G60430, AT1G72200, AT4G04170, MAP18, AT2G47820, AT5G57150, AT5G22310, NUB, HO2, AT1G16510, AT3G59765, AT5G35608, AT2G10870, BSMT1, DAR4, AT2G25260, MYBC1, AT4G10210, AT3G46570, AT5G26582, SK18, AT3G17080, RTV1, DGK3, AT3G45093,
HAT9, AT4G37660, AT5G62440, EMB3114, AT2G14440, UMAMIT32, AT2G40008, AT5G44417, AT2G25950, AT5G48310, AT3G27886, AT5G25500, AT3G30790, AT3G56060, COR47, ABO3, AT3G11250, TFL1, HTA11, SULTR4;2, AT2G15128, GLR2.8, AT1G07970, AT3G48970, NAS4,
AT4G37380, AT3G12775, AT5G36240, WRKY23, AT5G38790, RNS1, PAP11, AT2G21465, AT4G32480, MGT10, AT4G30410, GLR2.6, AT1G70100, AT1G50750, ACR3, AT2G20070, AT1G34580, AT5G65300, AT1G77855, AT3G12710, AT1G35790, AT3G45230, ABCG20, AT2G25312, AT4G16040,
AT2G21110, AT1G57770, AT5G42460, AT3G15548, AT5G28830, AT5G10110, MES8, AT5G22990, AT5G36090, AGL17, AT1G03010, AT5G08391, AT4G32915, AT2G04080, MIR845b, AT1G51050, MYB34, CWINV2, SNRK2.9, TPD1, AT1G51520, AT1G05575, AT5G01720, TRN1, AFH14,
SDR4, AT1G35560, AT3G48370, ACA7, AHL19, TLP7, AT1G27400, CBSX5, AT3G51070, AT4G14900, AT3G15720, AT3G05450, TTL2, AT1G22250, AT3G33011, LAC8, AT3G27590, AT5G47590, AT1G53050, AT1G63590, AT2G46375, BSL2, AT5G35290, RTFL17, ARP1,
AT1G22030, AT5G35615, AT3G23633, AT5G57210, GDU2, MYB81, scpl3, AT1G42525, AT2G22380, AT5G48830, AT3G06130, PHOT2, IMS2, PIN1, AT5G26805, ZIP2, AT3G49610, ERF104, MLP28, ELP1, AXL, AT3G62097, ARGAH1, AT3G01940, AT5G41470,
AT3G26610, DUR3, AT1G68160, SRFR1, AT4G07990, AT3G29970, TYRDC, AT4G01533, AT2G04920, AT4G29260, AT2G05510, RLK902, AT1G43580, MIR156c, AT1G44382, STN7, MYB3, AT4G08876, AT4G07380, AT3G19200, AT3G26140, AT3G49970, AT5G53451, AT5G51900, TGG2,
AT2G07510, PLP1, AT5G10040, IQD28, AT5G23750, TRH1, AT3G10290, AT2G31850, FAF2, LCR2, AT5G02000, AT3G59950, AT2G35880, AT3G10580, PME44, LysoPL2, CHX25, GSL12, AT1G33440, AT3G06070, AT2G13900, AGL31, AT4G23080, AT5G57655, LECRKA4.2,
LCD, RH1, AT1G36200, AT3G14820, ATCSLA15, PAH2, AT5G46295, PCS1, AT1G76728, AT4G40050, CAX1, AT1G01320, AT4G37570, AT4G19010, AT1G05380, AT5G67350, AT4G39130, AT5G40570, AT5G14500, HDG4, AT5G29560, AT5G27160, AT5G46720, FRO1, PPX2,
TPS11, AT5G41900, AT4G30020, AT3G03620, TRFL1, PAP18, AT1G30340, PIL5, AT3G23620, AT5G47229, AT4G22505, MYB49, AT5G14790, TIC55-II, LBO1, AT3G55290, Fh5, AT2G05670, PIN6, HHP1, GATA5, AT5G11225, AT4G33770, CYP705A17P, AT3G29774,
AT3G30300, AT5G23510, APK1A, AT4G15610, DMR6, EDA12, GSTU23, AT3G50580, AT1G44674, AT5G13090, AT4G23350, AAO2, AT1G50820, AT3G24690, AT5G33251, ST2A, AT3G20690, AT2G42760, AT1G28160, COV1, AT5G08660, AT1G31210, AT5G38840, PSRP3/1, AT2G45340,
AT3G14320, ASG2, QWRF4, AT5G44375, AT2G13150, AT1G18700, AT1G36990, YUC11, AT5G63225, CKX1, KCS12, PME3, APG1, CLE21, AT1G35612, AT5G52490, AT1G54775, AT2G37370, BBX18, TKPR2, AT3G45840, STZ, ABI5, AT5G14090, AT1G66110,
AT3G45460, AT5G23170, AT4G06524, AT3G02670, AT1G64710, GUS1, BGLU24, AT3G52350, NDA2, AT2G09960, CGA1, AT5G06060, AT3G30570, AT5G12880, AT2G20362, AT3G30839, AT4G32700, AT3G61300, AT1G04280, COPT5, URH1, AT3G42190, AT3G43432, AT5G27230, RUG2,
AT2G15360, ICK3, AT5G18630, AT4G17998, EMB175, AT3G23245, AT5G19100, AT3G29255, ABCG23, AT5G21060, AT2G44940, AT1G78476, SYP71, GLYI4, AT4G36500, AT5G43790, AT1G35617, AT2G35290, Cand3, DML3, AT1G54120, AT1G57565, AT3G47250, AT3G51642, MYB68,
AP2, AT4G02900, AT3G11300, RLP1, MYB37, FIP1, AT2G41120, RCE1, ABCG12, MTM1, TSA1, NIP4;1, MGD2, AT3G29636, AT5G62350, AT3G06590, AT2G12000, AT3G42646, GME, AT2G05700, AT1G19160, AT4G36080, AT3G46384, APR1, AT2G14840,
RPS18C, AT5G10960, WRI4, AT1G67105, FUM2, PROPEP2, AT5G28070, NCED5, TMT1, AT5G54100, AT1G75360, AT1G47380, MAKR4, TIP1;3, AT2G17295, AT1G51840, AT3G62970, AT3G42240, AT5G13250, AT1G34510, AT3G25810, AT4G21903, RUP1, BGLU31, AT1G06500,
AT1G43600, PAP2, EPR1, AT5G11460, AT1G30050, AT4G07324, AT1G62301, WOX11, AT5G51910, ARAB-1, SHN1, AT4G28890, PYD4, AT3G43340, AT3G22260, AT1G09010, PEPR1, AT2G38870, AT2G21895, AT4G04750, CLE7, AT3G10590, AT3G22100, MPK20, AT1G64625,
AT5G11130, AT2G42300, AT2G40233, IAA16, AT5G56050, AT3G16660, DLAH, AT1G68860, AT4G39780, AT1G12890, AT5G67540, AT5G01075, AT2G16900, AT3G30778, AT1G68500, AT2G02148, AT1G48830, AT1G52600, AT2G35050, AT2G40815, NAI1, AT2G28410, AT3G04560, AT2G01900, AT3G23750,
AT1G23990, AT3G11160, AT2G17043, AHL20, AT4G04315, UMAMIT25, AT5G42170, AT2G32750, PROPEP4, GA2OX4, AT4G39361, GASA5, AT1G59535, CYP94B1, AT5G02350, AT1G33810, AT4G03916, LIS, PEPR2, VAR3, Prx37, MKK9, AT4G05500, PEN1, KUP10,
WRKY38, AT3G16840, AT2G16180, MAP65-8, AT4G23390, AT4G30350, SNZ, AT1G48290, AT3G30737, ATP-PRT2, FRO6, AT5G20970, AT1G72570, AT4G16146, AT4G32265, AT5G52430, BHLH32, NRT2.2, AT1G10850, AT4G12405, NAC090, BRL1, DOT1, AT5G35680, AT3G16680,
AT3G07720, CRK25, LCR53, AT5G49370, AT3G01513, AT1G67200, AT3G50665, AGL98, AT1G35333, ALDH22A1, AT2G19350, AT3G44150, AT5G38620, AT2G03900, BRL2, AT5G16460, AT3G29785, AT1G33880, AT2G16015, MSR2, AT4G09587, AT2G28540, AT3G57210, AK-HSDH II, AT1G68440,
CAD6, SURF1, MS2, AT1G34330, AT3G30122, AT2G40004, MYB73, AT2G41050, AT3G01325, AT2G20463, scpl6, AT1G12870, GDPD2, AT5G61280, CYP79B2, TPPB, NRT1:2, AT3G44190, ASG1, LTP5, HB30, AT1G03982, LTL1, AT4G16935, AT5G38975,
AT3G27030, SUVH1, ATB BETA, VEL1, SAUR21, SWEET13, AT4G27597, AT3G52530, AT2G05935, AT1G66830, ckl12, AT5G35111, UMAMIT19, AT1G38065, AT5G38200, AT5G25422, AT5G17130, AT2G11165, AT3G03730, MGP1, PRA1.H, AT5G23490, AT3G19515, AT4G10630, AT3G22180,
PP2-A12, AT3G29120, AT2G20619, COPT1, AT1G28030, CEJ1, AT3G25725, THA2, AT3G25610, AT3G10815, AT2G28790, FRK1, MIR393a, NPC6, AT1G67870, AT5G18980, AT2G01422, LTP3, AMT1;5, AT1G44770, PLC5, AT5G28930, CSLC5, CYP724A1, BIM1,
AAP1, AT3G23270, ZFP6, AT3G10460, DGL, CT-BMY, EMB2813, AKR2B, AT5G28821, AT5G18150, MEE55, AT2G28060, BBX14, AT4G23110, MKK10, SNOR111, AT2G37435, AT4G17453, AT4G35725, AT1G37038, AT1G52060, AT4G14240, AT5G57625, TOC64-III, AT2G24791,
AT2G43470, AT3G26390, ADS2, CKL13, AT1G04140, AT3G29075, AT1G37030, AT5G48460, AT5G09490, AT2G35170, CYP735A1, HB27, AT2G22241, AT1G77910, AT1G20970, AT4G09860, AT5G24650, EX2, AT5G26692, AT1G23050, AT4G07795, AT1G61480, UMAMIT12, AT1G32460, BDG1,
AT4G13000, AT1G64035, AT1G77700, AT4G08345, AT3G21080, AT4G05380, ABCB1, AT2G21570, AT4G13790, RAD52-1, AT4G22560, AT4G14200, AMT2, CEP1, AT2G16790, AT4G08270, KAN2, AT4G36460, AT1G43715, AT5G24206, AT4G06630, AT2G41130, AT3G46270, AT1G06980, AT5G63063,
MIZ1, AT5G38830, AT5G57720, AT4G11190, AT2G37950, MYB43, PGSIP5, AT3G12170, AT4G29920, AT1G45207, AT2G14910, XIH, Kin3, AT3G22072, AT3G56370, AGD2, AT4G36960, Hop1, AT5G42910, AT2G23360, AT1G02770, AT5G04760, AT1G52140, AT5G43740, RLK,
BGLU29, ABCB14, AT4G30180, AT3G50337, RABA1e, AT1G63550, AT3G47330, AT1G44608, LTA3, P1R3, AT3G24420, AGL24, AT1G76140, AT5G50830, CDG1, CLC-A, AT2G47790, VOZ1, AT1G42240, AT3G07500, AT5G64100, AT4G23103, AT3G26742, AT3G55254, AT4G37860,
DRB2, TSF, AT2G05250, MIOX4, MIR391, AT5G07730, AT3G42140, AT5G40605, CSR1, AT5G44578, MUG7, AT3G17520, AT2G36325, CPR1, SAG13, AT5G20820, AT5G58620, KNAT6, AT5G24830, AT2G07360, AT5G42203, ATSK12, LTPG2, AT3G29225, AT5G24313,
AT5G63087, AT3G01560, SAC51, ATCOAE, AT5G57950, AT5G20810, AT5G51770, AT5G36920, AT5G05140, SPDS2, AFP1, SWEET8, PDCB1, AT5G06280, AT4G18180, RCAR1, AT2G15318, AT3G30690, AT3G19440, AT1G23950, ATPMEPCRB, AT5G54165, AT4G08260, AT3G20590, AT5G10660,
AT5G66260, AT4G15630, AT5G12360, DOF2, AT5G48540, AT4G39190, AT2G05812, GUT15, MLO4, NIC1, AT2G28810, CESA2, AT1G33330, AT1G26773, AT3G60328, AT3G30320, UNE12, RTFL14, AT3G30245, AT4G03914, GA2OX7, AT5G45030, LAC12, AT5G63100, AT2G20420,
AT1G42700, AT4G09500, AT5G35416, CRK3, AT5G33280, AT1G13448, RAB7A, AT3G01240, AT4G06553, AT4G21360, ERD3, AT4G02555, AT1G75760, AT5G40960, MIR849, AT3G23310, AT1G04660, AT3G26860, PFK7, PP2A-1, AT5G14210, AT4G25845, AT1G53190, CESA5, WRKY10,
AT5G08200, AT5G28288, AT4G03873, AT4G19780, AT5G17830, UMAMIT13, GID1A, ARF1, AT2G19150, AT4G30097, PDE331, AT2G24230, LBD9, AT1G36060, AT1G75420, AT3G51330, AT4G39700, SLAH1, TPPF, EMF1, AT5G28190, LCR20, AT2G12680, CCX4, RLP5,
AT5G39471, AT5G44060, emb1345, WLIM2a, AT1G78030, AT1G22490, AT3G23200, LSU2, AT1G32090, AT4G40011, AT4G01490, RALF1, SAG20, AT2G09900, AT2G19050, AT4G01700, AT2G28690, RR2, STP1, AT5G06370, AT4G14819, G6PD5, COP9, AT4G17210, AT3G42420,
AT3G30391, AT4G00755, AT3G15960, AT5G04250, JLO, ATG8H, AT1G15620, AT3G11530, MLP329, AT2G36210, AT4G08230, AT4G19239, XCP2, AT2G11778, AT1G61670, AT4G31830, AT3G01230, AT3G02500, AT1G68330
